Organism: Rattus norvegicus
Source: miEAA, GO Annotations indirect mature

microRNAs (24):
- rno-miR-1-3p
- rno-miR-124-3p
- rno-miR-132-3p
- rno-miR-139-5p
- rno-miR-144-3p
- rno-miR-150-5p
- rno-miR-16-5p
- rno-miR-17-5p
- rno-miR-181a-5p
- rno-miR-200a-3p
- rno-miR-21-3p
- rno-miR-21-5p
- rno-miR-212-3p
- rno-miR-216a-5p
- rno-miR-223-3p
- rno-miR-26a-5p
- rno-miR-26b-5p
- rno-miR-290
- rno-miR-29b-3p
- rno-miR-30e-5p
- rno-miR-342-3p
- rno-miR-34a-5p
- rno-miR-351-5p
- rno-miR-93-5p

microRNA set: postsynaptic membrane (GO:0045211)
